Disease: Keratolytic Winter Erythema
Species: Rattus norvegicus
Database: Rat Genome Database disease ontology annotations
Identifier: DOID:9003833
Synonyms: Erythrokeratolysis hiemalis ichthyosis; KWE; Oudtshoorn skin; Oudtshoorn skin disease
Parent terms: is a keratosis; is a Erythema; is a Genetic Skin Diseases
Evidence codes: ISO sequence orthology

Genes annotated directly (1):
- Ctsb (cathepsin B): ISO from CTD; ISO from OMIM; ISO from ClinVar PMID:25741868
